Organism: Homo sapiens
Source: UniBind robust binding sites (part 3 of 3)
Method: ChIP-seq peaks with a well-placed motif match, within 1000 bases of a transcription start site; from most of the collection's experiments

Genes with a site, most supported first, continued:
MIR3187, KISS1R, WDR18, ABCA7, ENSG00000279753, POLR2E, ATP5F1D, MIDN, ENSG00000288704, CIRBP, NDUFS7, DAZAP1, RPS15, PLK5, AC027307.1, TCF3, REXO1, AC012615.4, KLF16, AC012615.1, ABHD17A, IZUMO4, MOB3A, JSRP1, SPPL2B,
LSM7, TIMM13, AC092068.2, GNG7, SLC39A3, ENSG00000267001, SGTA, THOP1, ZNF555, TLE6, FZR1, MFSD12, AC005786.2, CACTIN, MRPL54, ZFR2, EEF2, PIAS4, SIRT6, ANKRD24, STAP2, CHAF1A, PLIN5, MYDGF, MIR7-3HG,
FEM1A, AC005523.1, PTPRS, SAFB2, SAFB, RPL36, HSD11B1L, MICOS13, CATSPERD, LONP1, NRTN, ENSG00000284490, GTF2F1, ENSG00000214347, MIR6790, TNFSF9, C3, INSR, MCOLN1, PNPLA6, XAB2, PET100, ENSG00000268400, MAP2K7, AC010336.1,
ELAVL1, ENSG00000289255, ENSG00000167774, RPS28, NDUFA7, MARCHF2, HNRNPM, ENSG00000279827, ZNF414, ZNF426, ZNF426-DT, ZNF121, ENSG00000196605, FBXL12, LOC124900430, ICAM1, RAVER1, AC114271.1, ICAM3, KRI1, ILF3, TMED1, C19orf38, SMARCA4, LDLR,
ANGPTL8, CCDC159, ZNF653, ENSG00000267477, ZNF823, ZNF440, ZNF439, ZNF844, ENSG00000213297, ZNF625, ZNF563, ZNF709, ENSG00000269755, MTND2P40, ENSG00000196826, ZNF564, DHPS, ENSG00000285589, FBXW9, RNASEH2A, RTBDN, CALR, GADD45GIP1, DAND5, TRMT1,
IER2, C19orf53, AC008686.1, ENSG00000267582, BRME1, CC2D1A, PODNL1, MISP3, PRKACA, TECR, MIR639, NDUFB7, ADGRE3, ZNF333, HACL2, AKAP8L, WIZ, MIR1470, CYP4F8, AC093072.1, AP1M1, AC020911.3, C19orf44, CALR3, CHERP,
AC008764.6, SLC35E1, SMIM7, ENSG00000268790, NWD1, SIN3B, USE1, OCEL1, ABHD8, MRPL34, MVB12A, AC010319.3, SLC27A1, PGLS, PGLS-DT, COLGALT1, FCHO1, RPL18A, ARRDC2, MAST3, IFI30, LSM4, CRTC1, UPF1, SLC25A42,
TMEM161A, ENSG00000280282, TSSK6, NDUFA13, ENSG00000258674, ENSG00000267178, PBX4, GMIP, ZNF14, ZNF506, ENSG00000267581, ZNF486, ENSG00000267383, ZNF737, ZNF66, ZNF85, ENSG00000289297, ZNF430, ZNF100, ZNF730, AC074135.1, ENSG00000269107, ENSG00000283201, AC092329.4, ZNF675,
ZNF726, ZNF254, AC092279.1, AC093074.1, UQCRFS1, UQCRFS1-DT, POP4, URI1, LINC01791, DPY19L3, DPY19L3-DT, PDCD5, AC008738.1, CEBPA, CEBPA-DT, ZNF181, AC020910.5, APLP1, ALKBH6, ENSG00000248101, LOC101927572, ENSG00000279504, ZNF146, ZNF565, ZNF570,
ZNF569, ZNF793, ZNF793-AS1, ZFP30, ZNF781, ZNF607, ENSG00000267552, SIPA1L3, WDR87, CATSPERG, SPRED3, TSLIG3C, MAP4K1, EIF3K, ACTN4, HNRNPL, SIRT2, NFKBIB, MIR4530, RPS16, EID2B, AC011500.3, FBL, PSMC4, ZNF780A,
AC005614.1, ENSG00000269749, AKT2, C19orf47, SERTAD1, AC010271.2, COQ8B, ITPKC, EGLN2, HNRNPUL1, B9D2, TMEM91, ATP1A3, ENSG00000285505, GSK3A, ENSG00000279539, ERF, ENSG00000268643, ENSG00000213904, LYPD3, ETHE1, IRGQ, ZNF428, SMG9, ZNF284,
ZNF227, BCAM, CLPTM1, ERCC2, ENSG00000279407, SIX5, IRF2BP1, MYPOP, CCDC61, ENSG00000269151, SLC1A5, AC008622.2, AP2S1, ARHGAP35, ZC3H4, BBC3, LOC124904731, CCDC9, AC008532.1, DHX34, ENSG00000288827, KPTN, ENSG00000268061, ENSG00000278999, NOP53,
SELENOW, SYNGR4, TMEM143, LMTK3, SACK1E, DBP, SEC1P, AC026803.2, FTL, SNRNP70, PPFIA3, C19orf73, DKKL1, FCGRT, RRAS, FUZ, PTOV1, PTOV1-AS1, AKT1S1, TBC1D17, KCNC3, GARIN5A, EMC10, ASPDH, KLK15,
ETFB, AC008750.5, ENSG00000269403, PPP2R1A, ZNF766, PRPF31, TFPT, AC245052.1, ENSG00000224579, LENG8, LENG8-AS1, LENG9, RDH13, PPP1R12C, AC010327.8, ENSG00000267110, DNAAF3, LOC124904795, TMEM190, ZNF628, ENSG00000269859, ZNF579, ZNF524, FIZ1, ZNF865,
ZNF784, U2AF2, EPN1, AC008735.2, ZNF787, ZNF444, PEG3, MIMT1, ZIM2, ZNF805, ZNF460, ZNF460-AS1, ZNF548, ENSG00000269533, ZNF749, ZNF530, ZNF211, ENSG00000268750, ZNF587B, ZNF256, ZNF606, ZNF606-AS1, LOC124904784, ERVK3-1, A1BG-AS1,
ENSG00000252211, RPS5, MIR4754, LINC02560, ZNF584, ENSG00000232098, ZNF132, ENSG00000269473, ZNF324, SLC27A5, AC012313.9, CHMP2A, UBE2M, ENSG00000267858, FAM110C, SH3YL1, MYT1L, EIPR1, ADI1, LOC124907725, RNASEH1, RNASEH1-DT, ENSG00000286905, RPS7, LOC124907726,
SOX11, ENSG00000224128, LOC112268411, ENSG00000236008, KIDINS220, AC093904.1, TAF1B, KLF11, NOL10, RN7SL832P, ENSG00000230952, E2F6, ENSG00000239899, LPIN1, VSNL1, KCNS3, TTC32, ENSG00000271991, LAPTM4A, ENSG00000223734, SDC1, PUM2, AC023137.1, LDAH, ATAD2B,
UBXN2A, CENPO, PTRHD1, DNAJC27, DNAJC27-AS1, EFR3B, DNMT3A, DTNB, HADHA, HADHB, CIMIP2C, OST4, KHK, ABHD1, GTF3C2, GTF3C2-AS2, FNDC4, SUPT7L, SLC4A1AP, FOSL2, TOGARAM2, YPEL5, EHD3, SPAST, YIPF4,
BIRC6, CDC42EP3, ATL2, ENSG00000271443, DHX57, MORN2, COX7A2L, HAAO, ENSG00000288886, ENSG00000232202, DYNC2LI1, LRPPRC, ENSG00000288707, PREPL, CAMKMT, CRIPT, PIGF, TTC7A, MCFD2, PPP1R21, ENSG00000272663, ERLEC1, ENSG00000115239, PSME4, ACYP2,
ENSG00000289065, RPS27A, CLHC1, PRORSD1P, FANCL, AC007250.1, PUS10, PEX13, ENSG00000212978, DEMA1, AHSA2P, USP34, USP34-DT, FAM161A, ENSG00000289247, CCT4, B3GNT2, EHBP1, VPS54, PELI1, AFTPH, ENSG00000260101, LINC02579, SERTAD2, ACTR2,
ENSG00000273763, LOC105369167, ETAA1, LINC01829, C1D, PNO1, DNAAF10, PPP3R1, PPP3R1-AS1, AC017083.1, LINC01888, GFPT1, AAK1, PCBP1, PCBP1-AS1, C2orf42, TIA1, SNRPG, TIMCC, AC022201.2, TGFA, NAGK, AC007881.3, ZNF638, EXOC6B,
AC012366.1, SFXN5, RAB11FIP5, AC010913.1, PRADC1, CCT7, TPRKB, ENSG00000257800, BOLA3, BOLA3-DT, DCTN1, WDR54, ENSG00000159239, C2orf81, RTKN, MOGS, AC005041.5, TTC31, CCDC142, PCGF1, POLE4, MRPL19, TMSB10, TGOLN2, ENSG00000290110,
AC062037.3, TMEM150A, USP39, ENSG00000229498, ST3GAL5, ENSG00000232504, KRCC1, EIF2AK3-DT, RPIA, ZNF514, ADRA2B, STARD7, ENSG00000204685, TMEM127, CIAO1, SNRNP200, NCAPH, KANSL3, CNNM3, ENSG00000289135, COX5B, TMEM131, UNC50, COA5, MGAT4A,
TSGA10, AC079447.1, C2orf15, LIPT1, ENSG00000273155, ENSG00000230140, RPL31, AC016738.1, CNOT11, MRPS9, MRPS9-AS2, TSLIG2, ENSG00000272994, FHL2, UXS1, LIMS1, GCC2-AS1, RANBP2, NPHP1, BUB1, LOC105373554, BCL2L11, AC108463.2, ZC3H8, SLC20A1,
ENSG00000237753, CKAP2L, IL1RN, SLC35F5, AC104653.2, AC110769.1, CCDC93, ENSG00000279227, INSIG2, CFAP221, TMEM177, EPB41L5, TSN, MAP3K2, MAP3K2-DT, WDR33, POLR2D, UGGT1, ENSG00000289982, HS6ST1, SMPD4, MZT2B, VMA22, IMP4, FAM168B,
LYPD1, RAB3GAP1, SPOPL, ENSG00000228043, ORC4, MBD5, EPC2, MMADHC, MMADHC-DT, RND3, RBM43, BAZ2B-AS1, COBLL1, AC019197.1, SCN2A, CSRNP3, CERS6, PPIG, SSB, SP5, LINC01124, GORASP2, DCAF17, METTL8, HAT1,
METAP1D, PDK1, ENSG00000225205, SP3, ENSG00000289296, CIRSR, SCRN3, ATF2, MIR933, AC096649.1, ATP5MC3, MTX2, IFT70B, IFT70A, PRKRA, PJVK, PLEKHA3, ENSG00000237298, CWC22, ITPRID2, ENSG00000260742, DNAJC10, DUSP19, NUP35, ANKAR,
PMS1, ORMDL1, NEMP2, NEMP2-DT, GLS, STAT1, MYO1B, MYO1B-AS1, STK17B, PGAP1, SF3B1, MARS2, C2orf69, LOC101927687, KCTD18, ENSG00000291279, BZW1, BZW1-AS1, CLK1, NIF3L1, PPIL3, CFLAR, CASP10, STRADB, TRAK2,
TMEM237, AC007279.2, NOP58, ICA1L, NBEAL1, CYP20A1, ENSG00000289294, RAPH1, ENSG00000225216, KLF7, MIR7845, METTL21A, CCNYL1, PTH2R, MAP2, UNC80, KANSL1L, AC006994.2, SPAG16, ENSG00000196096, BARD1, SNHG31, ATIC, FN1, ENSG00000230695,
TNS1, TMBIM1, PNKD, CTDSP1, AC021016.3, VIL1, RNF25, STK36, ABCB6, STK16, GLB1L, GMPPA, AC053503.5, CHPF, TMEM198, STK11IP, WDFY1, ENSG00000286239, CUL3, MFF, MFF-DT, TRIP12, FBXO36, CAB39, PSMD1,
MIR1244-1, DIS3L2, EIF4E2, TIGD1, MIR5001, EFHD1, NGEF, LOC101928881, USP40, COPS8, COPS8-DT, RAMP1, UBE2F, UBE2F-SCLY, SCLY, ENSG00000283635, IFT54, ENSG00000274346, RNPEPL1, CAPN10, CAPN10-DT, GPR35, CROCC2, MTERF4, ENSG00000289253,
LINC03100, ENSG00000291147, AL034548.1, ZCCHC3, AL034548.2, TRIB3, SRXN1, SCRT2, ENSG00000270299, FAM110A, SDCBP2, SDCBP2-AS1, NSFL1C, NOP56, MIR1292, IDH3B, ENSG00000228293, PCED1A, VPS16, PTPRA, MRPS26, UBOX5, FASTKD5, LZTS3, ENSG00000289183,
SLC4A11, AL109976.1, DNAAF9, ENSG00000288577, ADAM33, CDC25B, AP5S1, PANK2, ENSG00000229539, PRNP, GPCPD1, CHGB, TRMT6, MCM8, ENSG00000286235, CRLS1, MCM8-AS1, JAG1, BTBD3, SEL1L2, MACROD2, FLRT3, KIF16B, SNRPB2, AL034428.1,
RRBP1, SEC23B, SMIM26, ENSG00000284776, LINC00652, LCDR, CFAP61, CRNKL1, RALGAPA2, KIZ, FOXA2, LINC01431, GZF1, CST3, RNU1-23P, APMAP, AL035661.2, ACSS1, ENTPD6, ABHD12, GINS1, HM13, MCTS2, TPX2, ENSG00000289492,
TM9SF4, POFUT1, PLAGL2, KIF3B, ENSG00000287850, NOL4L, DNMT3B, MAPRE1, BPIFB2, CBFA2T2, ZNF341, LOC124904890, CHMP4B, ZNF341-AS1, RALY, RALY-AS1, EIF2S2, XPOTP1, DYNLRB1, PIGU, TRPC4AP, AL356652.1, ENSG00000235214, EIF6, UQCC1,
GDF5, CEP250, MIR1289-1, ERGIC3, ROMO1, NFS1, PHF20, RNU4-40P, CNBD2, EPB41L1, DLGAP4, MTCL2, SAMHD1, MROH8, RPN2, SRC, AL109614.1, TTI1, RPRD1B, SNHG11, SNORA71E, RALGAPB, SACK1D, DHX35, ENSG00000261431,
AL023803.3, PLCG1, PLCG1-AS1, ZHX3, LPIN3, L3MBTL1, SGK2, MYBL2, OSER1, OSER1-DT, HNF4A, R3HDML-AS1, PKIG, KCNK15, LINC01260, AL118522.1, YWHAB, AL008725.1, PABPC1L, TOMM34, STK4, STK4-DT, DBNDD2, TNNC2, SNX21,
ACOT8, ZSWIM3, CTSA, NEURL2, PCIF1, AL162458.1, ELMO2, AL354813.1, SULF2, ENSG00000237423, PREX1, DDX27, ZNFX1, ZFAS1, SNORD12C, ENSG00000274760, ENSG00000277830, KCNB1, AL161937.1, LINC01275, LINC01273, RIPOR3-AS1, BCAS4, ADNP, NFATC2,
ATP9A, ZNF217, MIR4756, BCAS1, PCK1, ENSG00000215440, ATP5F1E, ENSG00000289837, AL389889.1, PPP1R3D, FAM217B, TAF4, LOC105372705, LSM14B, ENSG00000289236, PSMA7, ENSG00000275437, AL357033.3, SLCO4A1-AS1, MRGBP, COL9A3, ENSG00000236527, YTHDF1, BIRC7, NKAIN4,
ARFGAP1, LOC105372725, PTK6, HELZ2, RTEL1, ARFRP1, ZGPAT, LIME1, ENSG00000273047, SLC2A4RG, TPD52L2, ENSG00000268858, ENSG00000290226, PRPF6, TCEA2, HSPA13, CXADR, BTG3-AS1, MRPL39, ATP5PF, GABPA, APP, APP-DT, HEMK2, USP16,
AF129075.2, TIAM1, TIAM1-AS1, IFNAR1, ENSG00000289238, TMEM50B, ITSN1, CRYZL1, RCAN1, ENSG00000288711, SETD4, ENSG00000236677, MORC3, AP000692.2, KCNJ6, DSCR4, DSCR8, PSMG1, BRWD1, ENSG00000255568, LCA5L, ENSG00000227702, LINC00112, LINC00479, C2CD2,
TFF1, PDE9A, AP001628.2, WDR4, PKNOX1, HSF2BP, RRP1B, TMEM97P1, ENSG00000288593, CFAP410, AP001062.2, ITGB2, SLX9, LINC01547, ADARB1, SSR4P1, POFUT2, ENSG00000223768, AL133493.2, PCBP3, LSS, MCM3AP-AS1, C21orf58, PCNT, BCL2L13,
ATP6V1E1, CLTCL1, ENSG00000287146, UFD1-AS1, C22orf39, DGCR8, SERPIND1, SNAP29, PI4KA, LRRC74B, ENSG00000206145, ENSG00000290799, YDJC, PPM1F, ENSG00000224086, ENSG00000253889, SLC2A11, AP000350.5, ADORA2A, SNRPD3, GUCD1, GGT1, TFIP11, TFIP11-DT, Z99774.1,
MIATNB, ENSG00000275942, ENSG00000276991, AP1B1, ENSG00000290778, NIPSNAP1, DUSP18, SMTN, PIK3IP1, ENSG00000228839, SFI1, YWHAH-AS1, ENSG00000234626, LL22NC03-13G6.2, Z82244.2, Z82244.1, HMOX1, IFT27, GGA1, H1-0, GCAT, MAFF, CBY1, FAM227A, GTPBP1,
SUN2, DNAL4, TAB1, ATF4, GRAP2, TNRC6B, ENSG00000261202, JTBP1, ST13, XPNPEP3, RBX1, RANGAP1, ZC3H7B, TEF, SNU13, SMIM45, NDUFA6, NDUFA6-DT, LINC01315, LOC101927344, CYB5R3, TTLL1, MCAT, NUP50, NUP50-DT,
AL008718.2, SIRAL2, LOC124905134, ENSG00000235159, ENSG00000289044, TTC38, TBC1D22A, TRCR1, BRD1, ZBED4, BX539320.1, PIM3, MIR6821, SELENOO, TRABD-AS1, TUBGCP6, ENSG00000288871, SBF1, NCAPH2, LMF2, SCO2, ITPR1, ITPR1-DT, BHLHE40, EDEM1,
AC026202.2, AC026202.3, LMCD1, ENSG00000227110, RAD18, BRPF1, OGG1, PRRT3-AS1, VHL, IRAK2, HRH1, ATG7, RAF1, ENSG00000290072, ENSG00000228242, ENSG00000290044, MRPS25, RBSN, ENSG00000289750, EAF1, METTL6, AC090945.1, SATB1, RAB5A, EFHB,
ENSG00000272554, NGLY1, OXSM, ENSG00000272282, OSBPL10, ZNF860, GPD1L, CNOT10, CLASP2, PDCD6IP, PDCD6IP-DT, TRANK1, MLH1, EPM2AIP1, ACAA1, WDR48, SCN11A, GORASP1, TTC21A, LOC105377035, RPL14, ZNF621, ENSG00000289169, CTNNB1, TRAK1,
LYZL4, NKTR, POMGNT2, SNRK, ANO10, ABHD5, ZNF660, TMEM42, MIR564, EXOSC7, ZDHHC3, SMARCC1, VPS26BP1, CDC25A, ZNF589, PLXNB1, CCDC51, TMA7, ENSG00000164053, AC134772.1, SHISA5, PFKFB4, UQCRC1, SLC26A6, ARIH2,
ARIH2OS, ENSG00000285416, IMPDH2, AC137630.3, USP4, APEH, INKA1, MON1A, RBM6, LINC03143, SEMA3B, MIR6872, HYAL1, HYAL2, CISH, MAPKAPK3, DCAF1, RAD54L2, TEX264, LOC124906237, PARP3, RRP9, RPL29, DUSP7, POC1A,
WDR82, PHF7, BAP1, UQCC5, GNL3, PBRM1, GLT8D1, SPCS1, NEK4, STIMATE, STIMATE-MUSTN1, RFT1, DCP1A, CHDH, IL17RB, CCDC66, SPATA12, APPL1, HESX1, ARF4, ENSG00000272146, DENND6A, DENND6A-DT, SLMAP, PDHB,
FHIT, CEP15, PTPRG-AS1, ATXN7, PRICKLE2-AS1, LRIG1, KBTBD8, EOGT, ENSG00000244513, LINC00877, GBE1, CHMP2B, MIR4795, ZNF654, LOC128031834, LOC124909397, DCBLD2, AC091212.1, ENSG00000184220, FILIP1L, TFG, RPL24, ENSG00000244119, NXPE3, NFKBIZ,
BBX, CD47, CIP2A, DZIP3, PLCXD2, ABHD10, SLC35A5, ATG3, SPICE1, ENSG00000285943, AC108693.2, B4GALT4, GSK3B, GSK3B-DT, NDUFB4, HGD, RABL3, GTF2E1, STXBP5L, AC072026.2, MIX23, SLC49A4, PDIA5, SEC22A, UMPS,
ENSG00000288713, ITGB5, OSBPL11, ZXDC, CHST13, CHCHD6, MCM2, SEC61A1, COPG1, PIK3R4, DNAJC13, NPHP3, NPHP3-AS1, NPHP3-ACAD11, TF, AMOTL2, ANAPC13, CEP63, ENSG00000288700, MSL2, PCCB, STAG1, STAG1-DT, NME9, CEP70,
COPB2, COPB2-DT, XRN1, PLOD2, HLTF, HLTF-AS1, HPS3, EEF1A1P45, PFN2, GPR87, AADACP1, TIPARP, LINC00886, LEKR1, LINC02029, RNA5SP146, AC092944.1, RSRC1, IQCJ-SCHIP1, SCHIP1, TRIM59, TRIM59-IFT80, B3GALNT1, NMD3, SPTSSB,
RPL22L1, EIF5A2, AC061708.1, NCEH1, AC108667.2, ECT2, PIK3CA, PIK3CA-DT, ZNF639, PEX5L, PEX5L-AS2, TTC14, TTC14-DT, DNAJC19, SOX2-OT, PARL, RPSAP31, ENSG00000283765, CAMK2N2, POLR2H, THPO, ENSG00000289500, EPHB3, EHHADH, MIR5588,
TRA2B, ETV5, RFC4, RTP2, CLDN1, FGF12-AS2, OPA1, EEF1A1P23, ENSG00000225742, PPP1R2, AC069213.1, DYNLT2B, TM4SF19-AS1, ENSG00000272741, FBXO45, WDR53, SENP5, ENSG00000289446, FYTTD1, IDUA, SLC26A1, UVSSA, TACC3, TMEM129, LETM1,
POLN, HAUS3, ENSG00000290263, ZFYVE28, CFAP99, RNF4, FAM193A, SLC75A1, ENSG00000249673, LYAR, ZBTB49, CRMP1, ENSG00000289414, MAN2B2, MRFAP1, MRFAP1L2, LINC02482, LINC02481, S100P, ENSG00000279859, ENSG00000245468, SH3TC1, WDR1, ENSG00000289865, ENSG00000246095,
ENSG00000289849, PPARGC1A, DHX15, ZCCHC4, TBC1D19, STIM2, STIM2-AS1, RELL1, RFC1, UGDH, UGDH-AS1, SMIM14, SMIM14-DT, APBB2, TMEM33, ENSG00000249771, ENSG00000250863, LINC02475, GUF1, FRYL, SCFD2, FIP1L1, ENSG00000282278, LNX1, CLOCK,
ENSG00000272969, EXOC1, SRP72, ENSG00000289393, CENPC, UBA6, UBA6-DT, GRSF1, COX18, ANKRD17-DT, AC021180.1, AREG, G3BP2, NAAA, NUP54, ENSG00000286074, SCARB2, STBD1, ENSG00000289515, SEPTIN11, ENSG00000289586, ENSG00000239793, BMP2K, BMP2K-DT, ENSG00000284516,
ENOPH1, LIN54, ABRAXAS1, GPAT3, C4orf36, HSD17B11, PPM1K, PPM1K-DT, NAP1L5, TIGD2, MMRN1, TSPAN5, PPA2, RPL34, RPL34-DT, MCUB, NEUROG2, ANK2-AS1, NDST3, SNHG8, SNORA24, ARLN, MAD2L1, ENSG00000250938, BLTP1,
ENSG00000251526, LINC01091, PGRMC2, JADE1, ELF2, ENSG00000288785, NDUFC1, NAA15, ENSG00000145391, MAML3, CLGN, TBC1D9-AS1, INPP4B, USP38, USP38-DT, LSM6, PRMT9, LRBA, RPS3A, GATB, RN7SL446P, TMEM144, PPID, RAPGEF2, RNY4P17,
CBR4, ENSG00000251445, SPCS3, SPCS3-AS1, ENSG00000289149, WWC2, WWC2-AS2, CDKN2AIP, STOX2, ENSG00000283355, IRF2, IRF2-DT, AC099343.4, LRP2BP, ANKRD37, SORBS2, ENSG00000248925, PDCD6, PDCD6-AHRR, EXOC3, ENSG00000221990, SLC9A3-OT1, ENSG00000225138, CLPTM1L, ENSG00000286388,
ENSG00000188002, SDHAP3, NDUFS6, MRPL36, TENT4A, MTRR, FASTKD3, LINC02221, CMBL, MARCHF6, MARCHF6-DT, ENSG00000250106, DAP, DAP-DT, CTNND2, TRIO, OTULIN, OTULIN-DT, ZNF622, ENSG00000289112, C5orf22, DROSHA, ENSG00000272086, ENSG00000250767, DNAJC21,
SKP2, LMBRD2, GDNF, ENSG00000248587, RPL37, RIMOC1, GHR, ENSG00000177738, ENSG00000251131, ZBTB35, TMEM267, AC114956.3, MRPS30, MRPS30-DT, PARP8, ENSG00000289056, PELO-AS1, ARL15, ENSG00000288957, SNX18, CDC20B, PLPP1, IL6ST, IL6ST-DT, DEPDC1B,
ENSG00000287434, ERCC8, NDUFAF2, SMIM15, ENSG00000251279, ZSWIM6, ENSG00000288936, IPO11, SREK1, AC025442.1, ENSG00000249352, CENPH, ENSG00000280187, MARVELD2, PTCD2, TNPO1, ENSG00000249085, FOXD1, HEXB, ENC1, CERT1, POLK, S100Z, ZBED3, ZBED3-AS1,
PDE8B, WDR41, HOMER1, TENT2, FAM151B, FAM151B-DT, RASA1, CCNH, ENSG00000285190, ENSG00000245526, CETN3, CETN3-AS1, LYSMD3, ARB2A, ARB2A-DT, RFESD, GGCTP1, FABP5P5, CAST, ERAP1, SLCO4C1, FBXL17, ENSG00000286503, FER, WDR36,
AC008572.1, NREP, REEP5, TMED7, TMED7-TICAM2, ATG12, AP3S1, SEMA6A-AS2, LOC107986375, SNCAIP-AS2, SNX24, ZNF608, ENSG00000248752, PHAX, LMNB1, C5orf63, ENSG00000279446, PRRC1, ISOC1, FNIP1, ENSG00000273217, ENSG00000279584, IRF1, AFF4, AFF4-DT,
HSPA4, ENSG00000279691, AC113410.4, ENSG00000280104, VDAC1, AC008608.2, AC005355.1, LINC01843, JADE2, SEC24A, SAR1B, C5orf24, TXNDC15, PCBD2, ENSG00000279799, MACROH2A1, AC026691.1, LOC107986453, TGFBI, HNRNPA0, NME5, BRD8, KIF20A, KDM3B, HSPA9,
SIL1, PAIP2, SLC23A1, PURA, LOC124900193, ENSG00000254363, HBEGF, SRA1, HARS2, HARS1, VTRNA1-1, ENSG00000292256, VTRNA1-2, PCDHGC3, ENSG00000228737, RELL2, HDAC3, DELE1, NDFIP1, ARHGAP26, TCERG1, FBXO38, ENSG00000247199, PPARGC1B, HMGXB3,
TIGD6, CAMK2A, NDST1, SYNPO, IRGM, SAP30L, SAP30L-AS1, LARP1, FAXDC2, HAVCR2, MED7, CLINT1, EBF1, LINC02202, UBLCP1, ENSG00000288764, TTC1, PTTG1, CCNG1, ENSG00000254186, LOC102546299, AC011369.1, WWC1, TLX3, ENSG00000275038,
NPM1, MIR3912, FBXW11, ENSG00000288799, ENSG00000280318, DUSP1, LOC105377730, ENSG00000289170, ENSG00000288737, ERGIC1, BNIP1, ENSG00000253172, MSX2, FAF2, FGFR4, MXD3, LMAN2, GRK6, PDLIM7, B4GALT7, N4BP3, RMND5B, CLK4, ZNF354B, RUFY1,
MGAT4B, MRNIP, MRNIP-DT, RNF130, MAPK9, MAPK9-DT, CNOT6, ZFP62, ENSG00000250222, TRIM41, MIR4638, FOXQ1, GMDS, GMDS-DT, LINC01600, LINC02521, SERPINB1, RIPK1, ENSG00000272277, BPHL, SLC22A23, AL138831.2, ENSG00000288904, ECI2, ECI2-DT,
AL136309.4, AL136361.1, ENSG00000288860, SSR1, DSP, DSP-AS1, TXNDC5, BLOC1S5, BLOC1S5-TXNDC5, EEF1E1, LOC105374910, ENSG00000265818, SLC35B3, ENSG00000285219, TFAP2A, GCNT2, PAK1IP1, C6orf52, TMEM14B, TMEM14B-DT, ENSG00000272162, SMIM13, AL157373.2, HIVEP1, ENSG00000145979,
ENSG00000289257, ENSG00000271888, TPMT, SOX4, MRS2, ALDH5A1, TDP2, ACOT13, C6orf62, LINC02828, ENSG00000288851, GMNN, H2AC6, H3C4, H2AC7, H2BC7, ENSG00000282988, BTN3A2, BTN3A1, BTN2A1, ABT1, H2AC11, H2BC14, H2AC14, H2BC15,
H2AC15, H2BC16P, H2AC16, ZSCAN9, TRIM27, GABBR1, ENSG00000227262, HLA-K, PPP1R11, HLA-L, TRIM39, HCG18, ENSG00000270604, RPP21, ABCF1, ENSG00000290047, FLOT1, ENSG00000272273, IER3, HCG20, LINC00243, VARS2, PSORS1C1, POU5F1, HCG27,
AL662844.4, ENSG00000271581, MICA, MICB, DDX39B, DDX39B-AS1, SNORD84, PRRC2A, ENSG00000289375, LY6G6C, VARS1, HSPA1A, HSPA1L, HSPA1B, ENSG00000289829, C2, EHMT2, ZBTB12, PRRT1, PPT2, PPT2-EGFL8, LOC100507547, ENSG00000285085, HLA-DRB5, HLA-DOB,
LINC03219, ENSG00000289559, HLA-DPB1, HLA-DPB2, ENSG00000291111, RNY4P10, MIR219A1, RING1, ENSG00000288751, ZBTB22, PHF1, SYNGAP1, ZBTB9, ENSG00000274259, BAK1, HMGA1, SMIM29, SMIM29-AS1, NUDT3, SNRPC, TAF11, FANCE, AL122034.1, MTCH1, PIM1,
TBC1D22B, TMEM217, TMEM217B, GLO1, SAYSD1, LRFN2, UNC5CL, OARD1, TFEB, TOMM6, USP49, BYSL, MED20, ENSG00000288721, RPL7L1, PEX39, KLHDC3, MEA1, RRP36, MAD2L1BP, GTPBP2, VEGFA, AL136131.3, LOC124901321, ENSG00000231881,
SCIRT, AARS2, CDC5L, SUPT3H, TNFRSF21, CENPQ, MMUT, EFHC1, TRAM2, TRAM2-AS1, CILK1, LRRC1, LRRC1-DT, DST, BAG2, ENSG00000226803, PHF3, EYS, SMAP1, LINC00472, LOC100422453, ENSG00000290002, MTO1, SLC17A5, COX7A2,
TTK, BCKDHB, IBTK, UBE3D, PGM3, RWDD2A, CYB5R4, ZNF292, LOC124901355, ENSG00000111850, FAXC, CCNC, ASCC3, ENSG00000260000, PDSS2, SCML4, SEC63, ENSG00000272476, OSTM1, FOXO3, Z95118.2, CD164, AL359711.2, DDO, SLC22A16,
LOC105377940, GTF3C6, SLC60A2, SLC60A2-DT, FYN, FYN-DT, ENSG00000289198, NT5DC1, LOC124901385, DCBLD1, NUS1, ENSG00000289372, CEP85L, ASF1A, MCM9, AL137009.1, MAN1A1, AL078600.1, TBC1D32, SERINC1, PKIB, ENSG00000279114, HDDC2, TRMT11, CENPW,
RNF146, PTPRK, ENSG00000289190, AKAP7, CCN2, LINC01013, VNN1, TBPL1, LOC128092253, HBS1L, LOC124901405, PDE7B, HEBP2, ENSG00000215878, ABRACL, LTV1, EPM2A, AL023806.1, RNA5SP222, KATNA1, LATS1, LOC645967, NUP43, PCMT1, ENSG00000216906,
RAET1L, MTHFD1L, CCDC170, FBXO5, AL080276.2, MTRF1L, AL355297.2, MIR4466, TMEM242, ENSG00000271040, EZR, EZR-AS1, RSPH3, TAGAP-AS1, WTAP, MRPL18, TCP1, SLC22A3, LOC102724087, AGPAT4, ENSG00000286805, PACRG, PRKN, QKI, ENSG00000270419,
SFT2D1, LOC100289495, RPS6KA2-IT1, CEP43, Z94721.1, ENSG00000272980, Z94721.3, CCR6, AL121935.1, ENSG00000226445, WDR27, C6orf120, ENSG00000285733, PHF10, AL354892.1, AL354892.2, ERMARD, DYNLT2, LINC00242, PSMB1, TBP, PDCD2, GET4, ADAP1, COX19,
MICALL2, ENSG00000225981, PSMG3, PSMG3-AS1, ENSG00000230914, AC072054.1, RNF216P1, FBXL18, EIF2AK1, FAM220A, SMIM10L3, KDELR2, ZDHHC4, INTS15, LOC124901582, ZNF853, ZNF12, C1GALT1, AC004948.1, RPA3, UMAD1, ENSG00000283549, GLCCI1, TMEM106B, ETV1,
ANKMY2, BZW2, TSPAN13, AGR2, LOC105375170, TWIST1, AC003986.3, SP4, ENSG00000290069, HYCC1, KLHL7, ENSG00000230658, MALSU1, ENSG00000289109, CCDC126, FAM221A, AC006026.3, GSDME, HOXA-AS3, TAX1BP1, TAX1BP1-AS1, AC005013.1, ENSG00000235669, PLEKHA8, ITPRID1,
AVL9, BBS9, ENSG00000228015, HERPUD2, HERPUD2-AS1, EEPD1, ELMO1, EPDR1, RALA, AC004837.4, C7orf25, PSMA2, MRPL32, ENSG00000256646, ENSG00000229497, MRPS24, POLM, NUDCD3, NPC1L1, TMED4, AC004938.2, PPIA, HUS1, UPP1, FIGNL1,
ENSG00000290114, DDC, SEC61G, SEC61G-DT, LANCL2, MRPS17, NIPSNAP2, CHCHD2, ZNF107, RABGEF1P1, KCTD7, ENSG00000284461, LOC100996437, BCL7B, ABHD11, CLDN4, ELN-AS1, HIP1, SRRM3, RSBN1L, APTR, PHTF2, TMEM60, GRM3, DMTF1,
DMTF1-AS1, CROT, TP53TG1, ENSG00000273623, ENSG00000276185, RUNDC3B, DBF4, SLC25A40, CFAP69, ENSG00000289836, ENSG00000105793, ENSG00000280440, CLDN12, ENSG00000273299, FZD1, AKAP9, FAM133B, ENSG00000231170, SLC25A13, DLX6, SDHAF3, TMEM130, ARPC1A, ENSG00000284292, LOC105375421,
ZNF394, ZBED8L, CYP3A43, ZNF3, TAF6, CNPY4, ZCWPW1, MEPCE, PPP1R35, PPP1R35-AS1, AGFG2, ENSG00000184414, ENSG00000289886, ACTL6B, TRIP6, MIR6875, FIS1, PRKRIP1, MIR5090, NAPEPLD, DNAJC2, PSMC2, KMT2E, PUS7, RINT1,
EFCAB10, NAMPT, NAMPT-AS1, LINC02577, DUS4L, COG5, DUS4L-BCAP29, SLC26A4, ENSG00000233705, PNPLA8, DNAJB9, THAP5, LRRN3, IMMP2L, IFRD1, LOC128031837, ENSG00000288640, GPR85, MET, LSM8, WNT16, FAM3C, NDUFA5, WASL, WASL-DT,
ZNF800, SND1, ENSG00000240790, ENSG00000242588, ENSG00000273270, RNY1P11, MEST, LINC-PINT, LRGUK, STMP1, TRIM24, ZC3HAV1L, IFT56, KDM7A-DT, MKRN1, SSBP1, WEE2-AS1, RNY3, RNY1, GHET1, ZNF786, ZNF398, ZNF212, ZNF783, ZNF777,
ATP6V0E2, ATP6V0E2-AS1, REPIN1, ZNF775-AS1, LOC728743, ABCB8, AC010973.1, SLC4A2, LOC128092247, AGAP3, WDR86, WDR86-AS1, PRKAG2, ENSG00000290095, ENSG00000239911, LINC01003, XRCC2, ACTR3B, ENSG00000289146, DPP6, ENSG00000214106, LMBR1, NCAPG2, ENSG00000279852, ERICH1,
CLN8, CLN8-AS1, KBTBD11-OT1, ARHGEF10, MCPH1, MCPH1-DT, AGPAT5, ENSG00000249898, ENSG00000284717, ERI1, ENSG00000253695, PINX1, MTMR9, AF131216.4, LONRF1, VPS37A, CNOT7, MTUS1, ASAH1, ATP6V1B2, XPO7, POLR3D, MIR320A, CCAR2, EGR3,
TNFRSF10B, TNFRSF10B-AS1, CHMP7, R3HCC1, ENTPD4, ENSG00000253390, EBF2, PPP2R2A, BNIP3L, SDAD1P1, DPYSL2, STMN4, TRIM35, PTK2B, CLU, CCDC25, LOC101929470, LEPROTL1, ENSG00000289334, DCTN6, DCTN6-DT, GTF2E2, PPP2CB, WRN, PURG,
AC124067.1, ZNF703, ERLIN2, LOC102723701, RAB11FIP1, ASH2L, BAG4, LSM1, PLPP5, LETM2, SFRP1, ENSG00000289603, IKBKB, IKBKB-DT, POLB, SLC20A2, SMIM19, THAP1, ENSG00000286837, RNF170, HOOK3, MIR4469, HGSNAT, ENSG00000248347, ENSG00000253817,
ENSG00000253455, ENSG00000253702, RB1CC1, ENSG00000288818, TCEA1, XKR4-AS1, RPS20, SNORD54, CHCHD7, PLAG1, UBXN2B, NSMAF, ASPH, MIR4470, GGH, YTHDF3, ENSG00000270673, ADHFE1, ENSG00000285791, AC009879.4, SGK3, TRAM1, LACTB2-AS1, LACTB2, XKR9,
ENSG00000285579, STAU2, UBE2W, ENSG00000258677, ENSG00000286113, TMEM70, HNF4G, ZC2HC1A, ENSG00000286675, IL7, ENSG00000285744, AC138646.1, STMN2, MRPS28, TPD52, MIR5708, ZBTB10, SNX16, LINC02235, WWP1, WWP1-AS1, COX6B1P6, OSGIN2, TMEM64, LOC124906712,
OTUD6B, OTUD6B-AS1, TRIQK, AC084346.1, PDP1, MIR378D2HG, MIR378D2, ENSG00000261437, ESRP1, INTS8, PLEKHF2, SDC2, OSR2, AC016877.3, COX6C, AC105328.1, SPAG1, RNF19A, ENSG00000202360, OXR1, UTP23, RAD21, RAD21-AS1, MIR3610, MED30,
HAS2-AS1, AC016405.2, TBC1D31, SACK1A, ENSG00000253258, C8orf76, ATAD2, FAM91A1, TYW2, NSMCE2, WASHC5, MYC, PVT1, ZFAT, TRAPPC9, CHRAC1, PTK2, DENND3, DENND3-AS1, JRK, THEM6, LNCOC1, AC108002.1, LYNX1, LYNX1-SLURP2,
MINCR, ZNF696, ENSG00000272172, RHPN1, RHPN1-AS1, MROH1, HSF1, BOP1, DGAT1, FBXL6, SLC52A2, CPSF1, AC233992.3, SLC39A4, KIFC2, TMEM276-ZFTRAF1, TMEM276, SLC33A2, ZNF34, COMMD5, ZNF250, ZNF16, DMRT2, SMARCA2, AK3,
AL353151.2, JAK2, PLGRKT, RIC1, INCR1, AL354707.1, CER1, ENSG00000215237, ENSG00000291185, SNAPC3, FOCAD, FOCAD-AS1, IFT74, IFT74-AS1, C9orf72, RNA5SP281, TZMP1, NDUFB6, DNAJA1, SMU1, NOL6, UBAP2, ENSG00000288949, DCAF12, MYORG,
SIGMAR1, GALT, ENSG00000258728, LOC730098, AL162231.2, ENSG00000261215, FANCG, UNC13B, LOC101926948, CCDC107, RMRP, CREB3, TLN1, MIR6853, GBA2, RGP1, SPAG8, TMEM8B, FAM221B, ENSG00000285645, GRHPR, ZBTB5, TOMM5, ENSG00000256966, ALDH1B1,
RNA5SP283, LINC01410, AL512625.3, PABIR1, FXN, ENSG00000285130, SMC5, ENSG00000268364, CEMIP2, C9orf40, ENSG00000203321, CARNMT1, RFK, TLE4, TLE1, TLE1-DT, FRMD3-AS1, UBQLN1, UBQLN1-AS1, ISCA1, LINC01508, AL355607.1, NFIL3, SPTLC1, IARS1,
BICD2, CARD19, LOC101927993, ENSG00000289031, MIRLET7A1HG, ZNF367, AL133477.2, TDRD7, AL512590.3, TRMO, AL499604.1, NANS, TRIM14, TBC1D2, TGFBR1, SEC61B, ALG2, AL359710.1, ERP44, INVS, SLC44A1, EPB41L4B, TXN, KIAA1958, ENSG00000230185,
INIP, BSPRY, ALAD, DELEC1, CDK5RAP2, PSMD5, C5, CNTRL, ZBTB6, ZBTB26, RABGAP1, ENSG00000286718, NR6A1, RPL35, ARPC5L, ENSG00000289285, GOLGA1, PPP6C, MAPKAP1, ZBTB43, NIBAN2, STXBP1, CFAP157, MIR4672, ENSG00000234771,
PTGES2, PTGES2-DT, TRUB2, COQ4, SLC27A4, URM1, SET, ZDHHC12, TBC1D13, NUP188, DOLK, CRAT, PTPA, ENSG00000179082, LINC01503, NTMT1, FNBP1, ABL1, LOC128092248, FIBCD1, TTF1, BARHL1, GTF3C4, DDX31, TSC1,
GFI1B, RALGDS, SURF1, SURF2, CACFD1, BRD3OS, MRPS2, PIERCE1, TMEM250, QSOX2, PMPCA, ENTR1, ENSG00000272679, PHPT1, TRAF2, MIR4479, ENSG00000148362, GRIN1, LRRC26, MIR3621, TPRN, NSMF, MRPL41, DPH7, GTPBP6,
PPP2R3B, AL732314.6, SLC25A6, ENSG00000169093, ARSD, RNU6-800P, PIGA, PDHA1, MBTPS2, SAT1, SAT1-DT, LOC127933115, EIF2S3, PCYT1B, POLA1, ENSG00000238123, ENSG00000289570, MAOA, KDM6A, LINC01204, NDUFB11, RBM10, SYN1, UXT, UXT-AS1,
ZNF630, AC244636.3, EBP, ENSG00000286268, TBC1D25, WDR13, WAS, SUV39H1, TFE3, FAM156A, KANTR, AL591212.1, HSD17B10, RPL7AP71, ENSG00000275387, PFKFB1, ZC3H12B, ZC4H2, YIPF6, ENSG00000289038, ZMYM3, NONO, TAF1, RTL5, JPX,
ENSG00000274430, ENSG00000276784, RLIM, PGK1, RPS6KA6, FAM133A, NAP1L3, CSTF2, LL0XNC01-250H12.3, MORF4L2, ENSG00000231154, SLC25A53, TEX13A, DNAAF6, NUP62CL, FRMPD3, PSMD10, ATG4A, ZCCHC12, STEEP1, UPF3B, ZDHHC9, ZNF280C, PABIR3, SMIM10L2B,
ZNF449, ZNF75D, ENSG00000290806, MMGT1, SLC9A6, RBMX, VMA21, AF274853.1, AVPR2, HCFC1, TMEM187, MECP2, RPL10, AC245140.2, G6PD, IKBKG, EIF1AY, TTTY10

Transcription factor: RFX5 (regulatory factor X5)
